AKAP13
Homo sapiens, Harmonizome dataset Pathway Commons Protein-Protein Interactions

A kinase (PRKA) anchor protein 13. The A-kinase anchor proteins (AKAPs) are a group of structurally diverse proteins which have the common function of binding to the regulatory subunit of protein kinase A (PKA) and confining the holoenzyme to discrete locations within the cell. This gene encodes a member of the AKAP family. Alternative splicing of this gene results in multiple transcript variants encoding different isoforms containing c-terminal dbl oncogene homology (DH) and pleckstrin homology (PH) domains. The DH domain is associated with guanine nucleotide exchange activation for the Rho/Rac family of small GTP binding proteins, resulting in the conversion of the inactive GTPase to the active form capable of transducing signals. The PH domain has multiple functions. Therefore, these isoforms function as scaffolding proteins to coordinate a Rho signaling pathway, function as protein kinase A-anchoring proteins and, in addition, enhance ligand-dependent activity of estrogen receptors alpha and beta. [provided by RefSeq, Jul 2012] (NCBI Entrez Gene Database, 11214)

Link: http://www.ncbi.nlm.nih.gov/gene/11214
Set type: interacting protein
Association: protein-protein associations from low-throughput or high-throughput protein-protein interaction data
Measurement: association by data aggregation

Genes (44):
- BAK1 (BCL2 antagonist/killer 1)
- CDC42 (cell division cycle 42)
- CTNNAL1 (catenin alpha like 1)
- ESR1 (estrogen receptor 1)
- ESR2 (estrogen receptor 2)
- GNA12 (G protein subunit alpha 12)
- GNA13 (G protein subunit alpha 13)
- GNAQ (G protein subunit alpha q)
- HNF4A (hepatocyte nuclear factor 4 alpha)
- NME2 (NME/NM23 nucleoside diphosphate kinase 2)
- ONECUT1 (one cut homeobox 1)
- PPARA (peroxisome proliferator activated receptor alpha)
- PRKACA (protein kinase cAMP-activated catalytic subunit alpha)
- PRKAR2A (protein kinase cAMP-dependent type II regulatory subunit alpha)
- PRKCA (protein kinase C alpha)
- PRKCH (protein kinase C eta)
- PRKD1 (protein kinase D1)
- RAC1 (Rac family small GTPase 1)
- RAC2 (Rac family small GTPase 2)
- RAC3 (Rac family small GTPase 3)
- RANBP2 (RAN binding protein 2)
- RHOA (ras homolog family member A)
- RHOB (ras homolog family member B)
- RHOBTB1 (Rho related BTB domain containing 1)
- RHOBTB2 (Rho related BTB domain containing 2)
- RHOC (ras homolog family member C)
- RHOD (ras homolog family member D)
- RHOF (ras homolog family member F, filopodia associated)
- RHOG (ras homolog family member G)
- RHOH (ras homolog family member H)
- RHOJ (ras homolog family member J)
- RHOQ (ras homolog family member Q)
- RHOT1 (ras homolog family member T1)
- RHOT2 (ras homolog family member T2)
- RHOU (ras homolog family member U)
- RHOV (ras homolog family member V)
- RXRB (retinoid X receptor beta)
- TGM2 (transglutaminase 2)
- THRA (thyroid hormone receptor alpha)
- UBC (ubiquitin C)
- YWHAB (tyrosine 3-monooxygenase/tryptophan 5-monooxygenase activation protein beta)
- YWHAE (tyrosine 3-monooxygenase/tryptophan 5-monooxygenase activation protein epsilon)
- YWHAG (tyrosine 3-monooxygenase/tryptophan 5-monooxygenase activation protein gamma)
- YWHAZ (tyrosine 3-monooxygenase/tryptophan 5-monooxygenase activation protein zeta)
